# increased sebaceous gland number

Organism: Mus musculus
Source: Mouse Genome Informatics, Mammalian Phenotype annotations of single-gene genotypes

greater than normal numbers of the holocrine glands that secrete sebum into the hair follicles, or in hairless areas into ducts

Genes whose perturbation gives this phenotype (1):
- Ncoa6 (nuclear receptor coactivator 6): Ncoa6<tm1Hhs>/Ncoa6<+> PMID:15143190

Identifier: MP:0013191
Parent terms: is a abnormal sebaceous gland number
